Rousettus leschenaultii: curated Gene Ontology annotations
Source: UniProt-GOA
Evidence codes: ISS sequence or structural similarity

cytochrome-c oxidase activity (molecular function, GO:0004129)
- MT-CO2 (Cytochrome c oxidase subunit 2): enables, ISS; contributes to, ISS

cell surface (cellular component, GO:0009986)
- BMP2 (Bone morphogenetic protein 2): located in, ISS

extracellular region (cellular component, GO:0005576)
- APOC1 (Apolipoprotein C-I): located in, ISS

mitochondrial inner membrane (cellular component, GO:0005743)
- MT-CO2: located in, ISS

respiratory chain complex IV (cellular component, GO:0045277)
- MT-CO2: part of, ISS

BMP signaling pathway (biological process, GO:0030509)
- BMP2: involved in, ISS

epithelial to mesenchymal transition (biological process, GO:0001837)
- BMP2: involved in, ISS

heart development (biological process, GO:0007507)
- BMP2: involved in, ISS

heart induction (biological process, GO:0003129)
- BMP2: involved in, ISS

lung vasculature development (biological process, GO:0060426)
- BMP2: involved in, ISS

mesenchymal cell differentiation (biological process, GO:0048762)
- BMP2: involved in, ISS

necroptotic signaling pathway (biological process, GO:0097527)
- TNF-a (Tumor necrosis factor): involved in, ISS

negative regulation of DNA-templated transcription (biological process, GO:0045892)
- BMP2: involved in, ISS

negative regulation of cardiac muscle cell differentiation (biological process, GO:2000726)
- BMP2: involved in, ISS

negative regulation of cell cycle (biological process, GO:0045786)
- BMP2: involved in, ISS

negative regulation of transcription by RNA polymerase II (biological process, GO:0000122)
- BMP2: acts upstream of, ISS

positive regulation of bone mineralization (biological process, GO:0030501)
- BMP2: involved in, ISS

positive regulation of bone mineralization involved in bone maturation (biological process, GO:1900159)
- BMP2: involved in, ISS

positive regulation of transcription by RNA polymerase II (biological process, GO:0045944)
- BMP2: involved in, ISS
